# acyl-CoA metabolic process (GO:0006637)

Organism: Caenorhabditis elegans
Source: WormEnrichr library Coexpression Predicted GO Biological Process 2018
Set type: genes predicted for the term from their co-expression with genes already linked to it

Genes (168):
abhd-3.1 abt-4 AC3.5 acaa-2 acdh-10 acl-7 aco-1 acox-1.1 acox-1.4 acox-1.6 acox-3 act-5 adt-2 alp-1 apm-1 apy-1 aqp-7 asb-2 asg-2 asp-2 B0303.11 B0395.3 bas-1 bre-1 C05C8.7
C14H10.3 C17C3.1 C18B2.5 C26B9.5 C26C6.9 C38H2.2 C45E5.1 catp-7 cdf-2 cdr-2 cept-1 cgt-1 cnnm-2 cpr-5 cpt-2 cpt-5 cpz-2 csq-1 ctl-1 ctl-2 ctsa-1.1 ctsa-2 ctsa-3.1 D2021.4 daf-22
decr-1.1 dhcr-24 dhp-1 dhs-28 dif-1 dpy-31 dpyd-1 ech-4 ech-8 etfa-1 ets-9 F09E5.3 F32H5.1 F35C8.5 F56F10.1 fbl-1 fbp-1 fshr-1 ftn-2 gas-1 gba-1 gcp-2.1 gob-1 got-1.2 gpa-12
gpa-17 gpd-2 gpd-3 gpdh-2 gsnl-1 gst-10 gst-42 gta-1 haao-1 hacl-1 haf-4 haf-9 hpd-1 immt-1 inx-16 K05B2.4 K07E3.4 K12H4.7 kgb-1 kmo-1 kynu-1 lfe-2 lonp-2 mans-2 maoc-1
mdh-1 mecr-2 mlc-1 mrp-3 mxl-3 ndus-8 nekl-3 nhr-8 nhr-80 nhx-2 nkb-3 nspg-6 pbo-4 pcp-1 pcp-2 pcp-3 pcp-4 pept-1 pgp-3 pmt-1 ppm-2 pqm-1 prdh-1 prx-11 prx-13
prx-5 prx-6 pyk-2 qdpr-1 R07E3.1 R09F10.1 R102.4 R11F4.1 sdha-1 sek-4 sgk-1 slc-25A10 slc-36.2 sma-5 smp-2 snf-3 soc-2 spl-1 sptl-1 strt-10 tatn-1 tdo-2 tmem-135 trak-1 unc-27
vha-1 vha-14 vha-16 vha-20 vha-4 vha-5 vha-6 Y32F6A.4 Y32F6B.1 Y38F2AR.12 Y47G6A.5 Y7A5A.1 Y87G2A.2 ZC190.4 zip-3 zipt-13 zipt-2.1 ZK550.6
